Organism: Homo sapiens
Source: Enrichr library Jensen DISEASES
Set type: genes associated with a disease
Resource: http://diseases.jensenlab.org/

Genes (21):
FARSA, POLG, ATP2B3, ISCU, SETX, SLC25A28, PIP5K1B, ACO1, ATXN3, PDYN, GPAA1, CFAP410, ABCB7, TTPA, FECH, LYRM4, NFS1, FTMT, HSCB, FXN, PPP2R2B

Gene set: Friedreich ataxia
